cell trailing edge
Drosophila melanogaster, Gene Ontology annotations

The area of a motile cell opposite to the direction of movement.

Identifier: GO:0031254
Synonyms: back of cell; trailing edge
Parent terms: is a cellular anatomical structure
Aspect: cellular component
Evidence codes: IDA direct assay

Genes annotated directly (2):
- Rab10 (Rab10): located in, IDA PMID:23369713
- kug (kugelei): located in, IDA PMID:28292425
